FAM200B (Homo sapiens): relations recorded in curated interaction databases

FAM200B interacts with FAM200A (BioGRID) [PMID 33961781]; TNIP2 (BioGRID) [PMID 27609421]; TRIM67 (BioGRID) [PMID 36215168].